MP_ABNORMAL_VESTIBULOOCULAR_REFLEX
Mus musculus, MSigDB 2026.2.Mm, Mammalian Phenotype Ontology

any anomaly in the nystagmus or deviation of the eyes in response to stimulation of the vestibular system in which impulses are conveyed from the semicircular canals and the otolithic membrane to the oculomotor nerve; this stimulation may occur by angular acceleration or deceleration or by irrigation of the ear with hot or cold water; normally, this reflex functions to maintain a stable retinal image during head rotation by generating appropriate compensatory eye movements

Exact source: MP:0004844

Members (10):
- Lyst (lysosomal trafficking regulator)
- Slitrk6 (SLIT and NTRK-like family, member 6)
- Slitrk2 (SLIT and NTRK-like family, member 2)
- Zpld1 (zona pellucida like domain containing 1)
- Ahr (aryl-hydrocarbon receptor)
- Nox3 (NADPH oxidase 3)
- Zic3 (zinc finger protein of the cerebellum 3)
- Kcne1 (potassium voltage-gated channel, Isk-related subfamily, member 1)
- Grid2 (glutamate receptor, ionotropic, delta 2)
- Pcdh15 (protocadherin 15)
